# HPN-AS1

Organism: Homo sapiens
Source: Enrichr library lncHUB lncRNA Co-Expression
Set type: genes whose expression correlates most with the named gene across public RNA-seq samples
Resource: https://amp.pharm.mssm.edu/lnchub/

Genes (100):
- A1BG (alpha-1-B glycoprotein)
- A1CF (APOBEC1 complementation factor)
- ABCC6 (ATP binding cassette subfamily C member 6)
- ABCG8 (ATP binding cassette subfamily G member 8)
- ACBD4 (acyl-CoA binding domain containing 4)
- ACSM5 (acyl-CoA synthetase medium chain family member 5)
- ADH1A (alcohol dehydrogenase 1A (class I), alpha polypeptide)
- ADI1 (acireductone dioxygenase 1)
- AFM (afamin)
- AGMO (alkylglycerol monooxygenase)
- AGXT (alanine--glyoxylate aminotransferase)
- ALB (albumin)
- AMBP (alpha-1-microglobulin/bikunin precursor)
- ANG (angiogenin)
- ANGPTL3 (angiopoietin like 3)
- APOA5 (apolipoprotein A5)
- ARG1 (arginase 1)
- ASGR1 (asialoglycoprotein receptor 1)
- ASGR2 (asialoglycoprotein receptor 2)
- BPHL (biphenyl hydrolase like)
- BTD (biotinidase)
- C4BPB (complement component 4 binding protein beta)
- C5 (complement C5)
- C6 (complement C6)
- C8A (complement C8 alpha chain)
- C8B (complement C8 beta chain)
- C8G (complement C8 gamma chain)
- CFHR1 (complement factor H related 1)
- CFHR2 (complement factor H related 2)
- CPB2 (carboxypeptidase B2)
- CPN2 (carboxypeptidase N subunit 2)
- CYP4A22 (cytochrome P450 family 4 subfamily A member 22)
- CYP4F2 (cytochrome P450 family 4 subfamily F member 2)
- DPYS (dihydropyrimidinase)
- EHHADH (enoyl-CoA hydratase and 3-hydroxyacyl CoA dehydrogenase)
- F11 (coagulation factor XI)
- F12 (coagulation factor XII)
- F13B (coagulation factor XIII B chain)
- F2 (coagulation factor II, thrombin)
- F7 (coagulation factor VII)
- F9 (coagulation factor IX)
- FAH (fumarylacetoacetate hydrolase)
- FTCD (formimidoyltransferase cyclodeaminase)
- GAMT (guanidinoacetate N-methyltransferase)
- GCKR (glucokinase regulator)
- GJB1 (gap junction protein beta 1)
- GLYATL1 (glycine-N-acyltransferase like 1)
- GLYCTK (glycerate kinase)
- HAAO (3-hydroxyanthranilate 3,4-dioxygenase)
- HAO1 (hydroxyacid oxidase 1)
- HGD (homogentisate 1,2-dioxygenase)
- HMGCL (3-hydroxy-3-methylglutaryl-CoA lyase)
- HPN (hepsin)
- HPX (hemopexin)
- HSD17B6 (hydroxysteroid 17-beta dehydrogenase 6)
- INHBC (inhibin subunit beta C)
- ITIH1 (inter-alpha-trypsin inhibitor heavy chain 1)
- ITIH3 (inter-alpha-trypsin inhibitor heavy chain 3)
- ITIH4 (inter-alpha-trypsin inhibitor heavy chain 4)
- KLKB1 (kallikrein B1)
- MASP2 (MBL associated serine protease 2)
- MAT1A (methionine adenosyltransferase 1A)
- MIP (major intrinsic protein of lens fiber)
- MST1 (macrophage stimulating 1)
- MTARC2 (mitochondrial amidoxime reducing component 2)
- MTHFS (methenyltetrahydrofolate synthetase)
- NR1H4 (nuclear receptor subfamily 1 group H member 4)
- PECR (peroxisomal trans-2-enoyl-CoA reductase)
- PHYH (phytanoyl-CoA 2-hydroxylase)
- PIPOX (pipecolic acid and sarcosine oxidase)
- PLA2G12B (phospholipase A2 group XIIB)
- PLG (plasminogen)
- PLGLB1 (plasminogen like B1)
- PLGLB2 (plasminogen like B2)
- PON1 (paraoxonase 1)
- PROC (protein C, inactivator of coagulation factors Va and VIIIa)
- PXMP2 (peroxisomal membrane protein 2)
- RBP4 (retinol binding protein 4)
- RIDA (reactive intermediate imine deaminase A)
- SARDH (sarcosine dehydrogenase)
- SERPINA10 (serpin family A member 10)
- SERPINA2 (serpin family A member 2 (gene/pseudogene))
- SERPINA4 (serpin family A member 4)
- SERPINC1 (serpin family C member 1)
- SERPIND1 (serpin family D member 1)
- SERPINF2 (serpin family F member 2)
- SLC25A20 (solute carrier family 25 member 20)
- SLC25A42 (solute carrier family 25 member 42)
- SLC27A5 (solute carrier family 27 member 5)
- SLC2A2 (solute carrier family 2 member 2)
- SLC38A3 (solute carrier family 38 member 3)
- SLC38A4 (solute carrier family 38 member 4)
- SLCO1B1 (solute carrier organic anion transporter family member 1B1)
- ST20-MTHFS (ST20-MTHFS readthrough)
- TEX56P (testis expressed 56, pseudogene)
- TFR2 (transferrin receptor 2)
- TMEM220 (transmembrane protein 220)
- TMPRSS6 (transmembrane serine protease 6)
- UGT2B10 (UDP glucuronosyltransferase family 2 member B10)
- UPB1 (beta-ureidopropionase 1)
